mRNA 3'-UTR binding
Mus musculus, Gene Ontology annotations

Binding to a 3' untranslated region of an mRNA molecule.

Identifier: GO:0003730
Synonyms: mRNA 3' UTR binding
Parent terms: is a mRNA binding
Child terms with annotated genes: mRNA 3'-UTR AU-rich region binding (33)
Aspect: molecular function
Evidence codes: IBA biological aspect of ancestor; IDA direct assay; IEA electronic annotation; IEP expression pattern; IMP mutant phenotype; ISO sequence orthology; ISS sequence or structural similarity

Genes annotated directly (59):
- Nova1 (NOVA alternative splicing regulator 1): enables, IDA PMID:27378374
- Auh (AU RNA binding protein/enoyl-coenzyme A hydratase): enables, ISS; ISO
- Taf15 (TATA-box binding protein associated factor 15): enables, IDA PMID:27378374
- Cpeb3 (cytoplasmic polyadenylation element binding protein 3): enables, IDA PMID:22153079; IDA PMID:22711986; IDA PMID:24155305; IEA; 2 more
- Rc3h1 (RING CCCH (C3H) domains 1): enables, IDA PMID:20639877; IDA PMID:26000482; IDA PMID:26255671
- Igf2bp3 (insulin-like growth factor 2 mRNA binding protein 3): enables, ISS; IBA; IEA; ISO
- Igf2bp2 (insulin-like growth factor 2 mRNA binding protein 2): enables, IDA PMID:25863250; ISS; IBA; IEA; 1 more
- Fmr1 (fragile X messenger ribonucleoprotein 1): enables, IDA PMID:11376146; IDA PMID:14613971; ISS; IBA; 2 more
- Mir21c (microRNA 21c): enables, IEP (has input Hdac8) PMID:25504627
- Mir874 (microRNA 874): enables, IDA PMID:24462679
- Arpp21 (cyclic AMP-regulated phosphoprotein, 21): enables, IDA (occurs in thymocyte) PMID:38467629
- Elavl1 (ELAV like RNA binding protein 1): enables, IDA PMID:24394384; IDA (has input Celf1; part of post-transcriptional gene silencing; occurs in heart) PMID:28350193; ISO; IEA
- Ybx3 (Y box protein 3): enables, IDA PMID:10772793
- Dazl (deleted in azoospermia-like): enables, IDA PMID:11804965; IEA; IBA
- Mir9-1 (microRNA 9-1): enables, IDA PMID:32109384; IMP PMID:32109384
- Larp4 (La ribonucleoprotein 4): enables, IBA; IEA; ISO
- Rbm4 (RNA binding motif protein 4): enables, IDA PMID:17264215
- Redic1 (regulator of DNA class I crossover intermediates 1): enables, IDA PMID:37612290
- Cpeb1 (cytoplasmic polyadenylation element binding protein 1): enables, IEA; IBA; ISO
- Zar1l (zygote arrest 1-like): enables, IDA PMID:31598710; IBA
- Qki (quaking, KH domain containing RNA binding): enables, IDA PMID:21253564; IMP PMID:31868295; IMP PMID:33750804; IDA PMID:28188285; 2 more
- Btg4 (BTG anti-proliferation factor 4): enables, IDA PMID:32558204
- Rbm24 (RNA binding motif protein 24): enables, IDA PMID:20977548; IBA; IEA; ISO
- Serbp1 (serpine1 mRNA binding protein 1): enables, ISS; IBA; IEA; ISO
- Rbfox1 (RNA binding protein, fox-1 homolog (C. elegans) 1): enables, IDA PMID:27378374
- Mir24-1 (microRNA 24-1): enables, IDA PMID:24824656; IMP PMID:24824656
- Pum1 (pumilio RNA-binding family member 1): enables, IDA PMID:22342750; IDA PMID:25768905; IBA; IEA; 1 more
- Fxr1 (FMR1 autosomal homolog 1): enables, IDA PMID:15548538; IBA; IEA; ISO
- Tia1 (cytotoxic granule-associated RNA binding protein 1): enables, IDA PMID:16227602
- Igf2bp1 (insulin-like growth factor 2 mRNA binding protein 1): enables, IDA (has input Igf2; part of positive regulation of cytoplasmic translation) PMID:23388827; IBA; ISO; IEA
- Mir186 (microRNA 186): enables, IMP PMID:26710318
- Fus (fused in sarcoma): enables, IDA PMID:27378374
- Nhp2 (NHP2 ribonucleoprotein): enables, ISO; IEA
- Mir21b (microRNA 21b): enables, IEP (has input Hdac8) PMID:25504627
- Mirlet7g (microRNA let7g): enables, IDA PMID:32109384; IMP PMID:32109384
- Ybx2 (Y box protein 2): enables, IDA PMID:10772793
- Carhsp1 (calcium regulated heat stable protein 1): enables, ISS; IBA; IEA; ISO
- Zc3h12a (zinc finger CCCH type containing 12A): enables, IDA PMID:23185455; IDA PMID:26000482; IDA PMID:26255671
- Rbm47 (RNA binding motif protein 47): enables, IDA PMID:29844590; IEA; ISO
- Cirbp (cold inducible RNA binding protein): enables, ISS; ISO
- Rbms3 (RNA binding motif, single stranded interacting protein): enables, IDA PMID:22372950; IBA
- Mir24-2 (microRNA 24-2): enables, IDA PMID:24824656; IMP PMID:24824656
- Gemin5 (gem nuclear organelle associated protein 5): enables, IDA PMID:25911097; IBA; IEA; ISO
- Pcbp1 (poly(rC) binding protein 1): enables, ISS
- Zfp385a (zinc finger protein 385A): enables, IDA (has input Itpr1) PMID:16286649
- Cryz (crystallin, zeta): enables, IDA (has input Slc12a1) PMID:19657324; ISS; IBA; ISO; 1 more
- Ddx5 (DEAD box helicase 5): enables, ISS; ISO
- Hnrnpa2b1 (heterogeneous nuclear ribonucleoprotein A2/B1): enables, ISS; IBA; ISO; IEA
- Cpeb4 (cytoplasmic polyadenylation element binding protein 4): enables, IEA; IBA
- Nicol1 (NELL2 interacting cell ontogeny regulator 1): enables, IDA PMID:38625739
- Zar1 (zygote arrest 1): enables, IDA PMID:31598710; IDA PMID:36264786; IBA
- Elavl4 (ELAV like RNA binding protein 4): enables, ISS; ISO; IEA
- Angel2 (angel homolog 2): enables, IBA; IEA; ISO
- Cpeb2 (cytoplasmic polyadenylation element binding protein 2): enables, IEA; IBA
- Secisbp2 (SECIS binding protein 2): enables, IBA; ISO; IEA
- Mir21a (microRNA 21a): enables, IEP (has input Hdac8) PMID:25504627
- Mir505 (microRNA 505): enables, IDA PMID:31544253
- Mir135a-1 (microRNA 135a-1): enables, IDA PMID:32109384; IMP PMID:32109384
- Larp4b (La ribonucleoprotein 4B): enables, IBA; IEA; ISO

Genes annotated directly: enables, ISO (13):
Rnps1, Mex3d, Zfp36, Hnrnpk, Hnrnpc, Pcbp4, Rpl41, Hnrnpr, Hnrnpl, Syncrip, Rpl5, Pabpc6, Tial1

Genes annotated directly: enables, IBA; ISO (7):
Celf2 Khsrp Hnrnpa1 Pum2 Rbm38 Celf1 Pabpc1

Genes annotated directly: enables, IEA; ISO (9):
- Cct5 (chaperonin containing TCP1 subunit 5)
- Rnf20 (ring finger protein 20)
- Rnf40 (ring finger protein 40)
- Rps7 (ribosomal protein S7)
- Rsl1d1 (ribosomal L1 domain containing 1)
- Tardbp (TAR DNA binding protein)
- Trp53 (transformation related protein 53)
- Utp23 (UTP23 small subunit processome component)
- Zc3h14 (zinc finger CCCH type containing 14)

Genes annotated directly: enables, IBA (15):
- Rbms1 (RNA binding motif, single stranded interacting protein 1)
- Rbms2 (RNA binding motif, single stranded interacting protein 2)
- Rbm44 (RNA binding motif protein 44)
- Fubp1 (far upstream element (FUSE) binding protein 1)
- Slirp (SRA stem-loop interacting RNA binding protein)
- Lrpprc (leucine-rich PPR-motif containing)
- Fxr2 (FMR1 autosomal homolog 2)
- Csdc2 (cold shock domain containing C2, RNA binding)
- Pabpc4l (poly(A) binding protein, cytoplasmic 4-like)
- Angel1 (angel homolog 1)
- Secisbp2l (SECIS binding protein 2-like)
- Pabpc1l (poly(A) binding protein, cytoplasmic 1-like)
- Hnrnpa3 (heterogeneous nuclear ribonucleoprotein A3)
- Boll (boule homolog, RNA binding protein)
- Dazap1 (DAZ associated protein 1)

Genes annotated directly: enables, ISS; IEA; ISO (6):
Dhx36 Tut1 Rbpms Larp1 Hnrnpu Dnd1

Further genes annotated to more specific terms (18):
Ago2, Apobec1, Arid5a, Cpsf1, Elavl2, Elavl3, Exosc4, Exosc7, Exosc8, Exosc9, Hnrnpa0, Hnrnpd, Ilf3, Mir466l, Nudt21, Zfp36l1, Zfp36l2, Zfp36l3
